positive regulation of regulatory T cell differentiation
Homo sapiens, Harmonizome dataset GO Biological Process Annotations 2025

Any process that activates or increases the frequency, rate or extent of differentiation of regulatory T cells. (Gene Ontology, GO_0045591)

Link: http://amigo.geneontology.org/amigo/term/GO:0045591
Set type: biological process
Association: gene-biological process associations from curated gene annotations
Measurement: association by literature curation

Genes (18):
- AMBRA1 (autophagy and beclin 1 regulator 1)
- BCL6 (BCL6 transcription repressor)
- CD46 (CD46 molecule)
- CR1 (complement C3b/C4b receptor 1 (Knops blood group))
- DUSP10 (dual specificity phosphatase 10)
- FOXO3 (forkhead box O3)
- FOXP3 (forkhead box P3)
- HLA-DRA (major histocompatibility complex, class II, DR alpha)
- HLA-DRB1 (major histocompatibility complex, class II, DR beta 1)
- HLA-G (major histocompatibility complex, class I, G)
- IL4I1 (interleukin 4 induced 1)
- KAT5 (lysine acetyltransferase 5)
- KLHL25 (kelch like family member 25)
- LILRB2 (leukocyte immunoglobulin like receptor B2)
- LILRB4 (leukocyte immunoglobulin like receptor B4)
- SOCS1 (suppressor of cytokine signaling 1)
- SOX12 (SRY-box transcription factor 12)
- VSIR (V-set immunoregulatory receptor)
